Transcription factor: ZNF707 (zinc finger protein 707)
Species: Homo sapiens
Database: ChEA3, ARCHS4 co-expression library
Content: the 300 genes whose expression follows the factor's most closely across public RNA-seq samples

Co-expressed genes (300):
TSLIG3C, HCAR1, RHBG, C5AR2, TMEM105, IZUMO2, CATSPERG, TCF23, TMEM266, CATIP, TRIM73, ADGRD2, ZNF713, CLN3, CA5A, OR7D2, MORN3, CCDC57, ZBTB8B, MRPS17P1, ZNF556, BCAS4, SLC25A45, KIR3DX1, SH2D3A,
AP4S1, ZIM3, PKD1L2, ZNF665, NPFFR1, ZNF793, PRSS40A, SPIRE2, KIF6, OLA1P3, PROSER3, FAM221A, CARD14, ZNF774, KCTD19, ZNF716, OPA3, RPS6P20, FLT3LG, ATP1A4, IL12RB1, GTF2IP7, APBA3, PDE4C, TMEM213,
ZNF785, SCLY, TLCD2, GTF2IRD2, NUGGC, TRIM41, ZNF383, CNR2, QPCTL, ZNF385C, CFAP74, NMNAT1, CCDC200, CGAS, DAPK2, PCDHB1, NLRP12, FER1L5, PABIR3, MOGAT3, RDH13, NICN1, ST3GAL2, ZC3H12D, ZNF101,
ZDHHC24, ATP8B3, TFAP4, CABP4, ZNF674, PPP5D1P, TSPAN10, BNIP3P37, IQANK1, CASP16P, HMGB1P8, CA6, METTL21A, IDO2, RILPL1, RBM22P2, PCDHGA8, ICOSLG, CHFR, P2RX5-TAX1BP3, RSPH10B2, PLA2G4C, USHBP1, TAF8, WTIP,
AMD1P4, PTGES3L, SLC26A8, PLIN5, TCEANC2, MTND4P30, ZBTB8A, BCL2L15, SIGLEC11, ZNF500, DAND5, ABHD1, SLFN12L, LRRC36, STPG1, SLC27A1, LINC02210, RNF125, SLC36A2, RSPH10B, ANKS3, LY6G5B, SLC52A1, PUS1, PXMP4,
CEACAM22P, ZNF19, MRI1, LRRD1, PRR19, RILPL2, SFI1, PSPN, F2RL3, HINFP, GOLGA6L1, INGX, GSTT4, PLEKHD1, IZUMO1, HNRNPA1P40, C2CD3, ACTG1P9, FAM227A, MAP1LC3C, CYB561A3, KLHDC4, SPACA6, PDE11A, PDZD7,
PLEKHM1P1, MCF2L2, GLIPR1L2, WDR90, BCL2L14, NOS2P3, PKD2L2, STMND1, CATSPERB, GSDMA, ZNF850, MKRN9P, IGHD1-1, IGHD1-14, IGHD1-20, IGHD1-26, IGHD1-7, IGHD1OR15-1A, IGHD1OR15-1B, IGHD2-21, IGHD4-11, IGHD4-17, IGHD4-23, IGHD4-4, IGHD4OR15-4A,
IGHD4OR15-4B, IGHD5-12, IGHD5-18, IGHD5-24, IGHD5-5, IGHD5OR15-5A, IGHD5OR15-5B, IGHD6-13, IGHD6-19, IGHD6-25, IGHD6-6, IGHD7-27, IGHVIII-22-2, TRBD1, TRDD1, TRDD2, TRDD3, NMTRS-TGA3-1, KIAA2012, TMEM52B, TRIM60P10Y, ELOCP4, SMARCE1P2, NIBAN3, TMEM78,
IGHD3OR15-3A, IGHD3OR15-3B, ZNF554, ELOCP13, KRTAP5-14P, MTND3P3, KLC3, TSPY21P, SCAMP4, ZNF70, HAP1, TXNRD2, PCDHGA6, TSPY16P, TPTE2P2, ACBD7, YWHAEP2, BICRA, LRRC57, SLC14A2, WDR73, ACOT11, B2M, ZNF843, MTFMT,
IGHD2OR15-2A, IGHD2OR15-2B, PIP5KL1, RENBP, PDCD6IPP2, RPL21P135, DUSP28, MSH5, HYKK, ELOCP33, TTLL3, ZNF320, ZBTB3, MTG2, RASGRP3, ASB18, VMAC, POLN, CCDC30, CCDC159, FOXL2NB, SLC35E3, CPT1C, ELOCP9, KCP,
CYP3A43, LDHBP1, CA5B, CDY8P, ADAMTSL3, PGBD4, LRRC74B, SLC24A4, RPS6KA5, FAM228B, EFCAB12, OPRD1, ACAP1, ZNF891, UQCRHL, COX6B2, HEMK1, MTND3P20, CSF2RA, KCNJ5, ZNF26, TMEM120B, MARVELD3, STRC, SGK3,
MYCBPAP, CFAP92, SLC9A4, OR1AB1P, TRIM72, FCAR, NFKBIB, P2RX4, OLA1P2, TERB1, CYP27C1, AFMID, CCDC24, MEIOC, ANKLE2, XPNPEP3, SCAND2P, RABEP2, GPR82, ZNF99, FBXW10, MAP3K15, LAIR1, HMGN2P46, SNX29P2
